# biological

Organism: Homo sapiens
Source: Harmonizome dataset GeneRIF Biological Term Annotations
Set type: biological term
Association: gene-biological term associations from literature-supported statements describing functions of genes
Measurement: association by literature curation

Genes (1122):
ABCA1, ABCB1, ABCE1, ABL1, ACD, ACE2, ACHE, ACKR3, ADAM12, ADAM17, ADAMTS12, ADAR, ADARB1, ADCYAP1, ADCYAP1R1, ADH5, ADIPOQ, ADIPOR1, ADRB1, ADRB2, AFF1, AFM, AFP, AGER, AGT,
AGTR1, AHCY, AHRR, AHSG, AICDA, AIFM1, AKT1, ALB, ALDH1A1, ALK, AMH, AMN, ANG, ANGPTL2, ANOS1, ANTXR1, ANXA1, AOC3, APIP, APOA1, APOB, APOE, APOM, APP, AQP1,
AQP3, AQP4, AR, ARFGAP1, ARHGDIA, ARMS2, ARRB1, ARRB2, ARSL, ASIC3, ASXL1, ATG4A, ATL1, ATM, ATP13A2, AURKA, AURKB, BACE1, BAG3, BAX, BCL2, BCL2L1, BCL2L12, BCL2L2, BCL6,
BCR, BDNF, BGLAP, BIRC3, BIRC5, BIRC7, BLM, BMI1, BMP2, BMX, BRAF, BRCA1, BRCA2, BRD7, BSG, BST2, BUB1, BUB1B, CA9, CACNA1C, CADM1, CADM4, CALB1, CALCA, CALD1,
CALR, CAMP, CAMTA1, CANT1, CARM1, CASP3, CASP8, CASP9, CAV1, CAV3, CCAR2, CCDC88A, CCL15, CCL2, CCL20, CCN1, CCN2, CCN6, CCND1, CCNE1, CCR2, CCR5, CCR6, CCR7, CD14,
CD24, CD27, CD36, CD38, CD44, CD46, CD55, CD69, CD80, CDC6, CDCP1, CDH1, CDH2, CDH3, CDK1, CDK14, CDK2, CDK5, CDK5R1, CDK5RAP3, CDKN1A, CDKN1B, CDKN2A, CEACAM6, CEBPA,
CENPS, CETN2, CETP, CFH, CFL1, CFTR, CGB3, CH25H, CHEK2, CHGA, CHI3L1, CHP2, CHRNA3, CHRNA4, CHRNA7, CHRNA9, CHRNB2, CHUK, CIB1, CIP2A, CIT, CKS2, CLCN1, CLDN1, CLDN4,
CLEC4G, CLEC4M, CLEC7A, CLOCK, CLU, CMKLR1, CNBP, CNTF, CNTN1, CNTN4, CNTNAP2, COL1A1, COL4A1, COMT, CORIN, CPOX, CR1, CRABP2, CREB1, CREBBP, CREG1, CRHR1, CRHR2, CRK, CRP,
CRY1, CRYAB, CSF1R, CST3, CSTB, CTNNB1, CTNND1, CTSB, CTSK, CTSL, CUBN, CUEDC2, CXADR, CXCL12, CXCL3, CXCL8, CXCR4, CYGB, CYP11A1, CYP1A1, CYP2A6, CYP2C9, CYP2J2, CYP3A4, CYP46A1,
CYP4F2, DAG1, DAP3, DAXX, DCD, DCN, DCPS, DCTN1, DDB2, DDIT3, DDX3X, DEFA1, DEFA3, DEFB1, DEFB103B, DEK, DELE1, DGKH, DHFR, DICER1, DISC1, DKK1, DLK1, DLL4, DLX1,
DLX2, DLX5, DMD, DMP1, DMRT1, DNM2, DNMT1, DNMT3B, DOK2, DPP4, DPT, DRD2, DROSHA, DUSP1, DUSP6, DYNLL1, DYRK1A, E2F1, E2F4, ECE1, EDA, EDAR, EDN1, EFNA1, EFNB2,
EGF, EGFR, EGR1, EGR2, EIF2AK2, EIF2S1, EIF3H, EIF4E, EIF4EBP1, EIF4EBP2, ELK1, ENG, ENOX2, ENPP2, EP300, EPCAM, EPHA2, EPHA7, EPHB1, EPHX2, EPO, EPOR, ERBB2, ERBB3, ERBB4,
ERCC1, ERCC6, ERG, ESR1, ESR2, ESRRA, ETS1, ETV6, EZH2, EZR, F11, F2, F2R, F7, F8, F9, FAAH, FAAH2, FABP7, FANCG, FAP, FAS, FASLG, FBLIM1, FBXO6,
FCER1A, FCER2, FCGBP, FCGR2A, FCN1, FDCSP, FDPS, FEN1, FER, FES, FEZ1, FGA, FGB, FGF10, FGF2, FGF20, FGF21, FGF23, FGF7, FGFR2, FGFR3, FGG, FHIT, FHOD1, FKBP4,
FKBP5, FLT1, FLT3, FMO3, FN1, FOS, FOXA1, FOXM1, FOXO1, FOXO3, FOXP3, FPR1, FPR2, FPR3, FRAT1, FRZB, FSCN1, FSHR, FST, FSTL3, FUS, FXYD3, FZD5, GAB1, GABPA,
GADD45G, GALNT2, GALT, GAPDH, GC, GCG, GCHFR, GCK, GCKR, GCSAM, GDF9, GEN1, GGPS1, GGT1, GHRL, GJB6, GLCE, GLI1, GLO1, GLP1R, GLRB, GLYATL2, GNB3, GNRH1, GNRH2,
GOLPH3, GP1BA, GPER1, GPR107, GPR65, GSK3A, GSK3B, GSPT1, GSTM3, GTF2I, H3-3A, H3-4, H3C2, HAMP, HAX1, HBEGF, HCAR2, HCFC1, HCN2, HCRT, HDAC6, HDAC7, HDAC8, HECTD2, HEPACAM,
HEPH, HFE, HGF, HIF1A, HK1, HLA-B, HLA-DRB1, HLA-G, HMGB1, HMOX1, HNF1B, HOXA7, HP, HPS3, HPS5, HPS6, HRAS, HRH3, HS2ST1, HSD11B2, HSF1, HSP90AA1, HSPA4, HSPA5, HSPA9,
HSPB1, HSPD1, HSPE1, HSPG2, HTATIP2, HTR2A, HTR2C, HTT, IAPP, ICAM1, ID4, IDO1, IFIT3, IFNA1, IFNA2, IFNAR1, IFNAR2, IFNL3, IGF1, IGF1R, IGF2, IGF2BP2, IGF2BP3, IGF2R, IGFBP1,
IGFBP3, IGFBP7, IL10, IL12A, IL13, IL15RA, IL18, IL1A, IL1B, IL1R2, IL21, IL24, IL25, IL27, IL2RA, IL2RB, IL32, IL33, IL33R, IL4, IL4R, IL6, IL7, ILK, INHA,
INHBA, INPPL1, INS, INSR, IRF1, IRF5, IRS1, IRS3P, ITGA3, ITGA5, ITGAL, ITGAV, ITGAX, ITGB1, ITGB3, ITGB5, ITK, ITLN1, JAK1, JAK2, JAK3, JUN, JUND, KAT5, KCNH2,
KDM1A, KDR, KIR2DL4, KIT, KLC1, KLF3, KLF4, KLF5, KLK5, KLK7, KMT2A, KMT5A, KRAS, KRT7, KYAT1, LAMA1, LAMA4, LAMA5, LAT2, LBP, LCN2, LDLR, LEF1, LEP, LEPR,
LETMD1, LGALS1, LGALS3, LGALS7, LGMN, LGR5, LHCGR, LMNA, LNPEP, LOXL2, LOXL4, LPAR1, LPAR2, LPAR3, LRAT, LRP1, LRP2, LRP5, LRRK2, LTA, LTBP1, LTBR, LTF, LVRN, MACC1,
MAFF, MAFG, MAG, MAOA, MAOB, MAP1A, MAP2K1, MAP3K1, MAPK1, MAPK14, MAPK15, MAPK3, MAPK6, MAPK8, MAPK9, MAPKAPK2, MAPT, MAVS, MBD2, MBL2, MCAM, MCFD2, MCHR1, MCM2, MCOLN1,
MCOLN3, MDC1, MDM2, MECOM, MELTF, MET, MFAP2, MGMT, MIA, MICAL1, MIF, MIR106B, MIR125A, MIR126, MIR128-1, MIR137, MIR143, MIR146A, MIR150, MIR155, MIR17, MIR181A1HG, MIR18A, MIR202, MIR21,
MIR221, MIR224, MIR23B, MIR25, MIR27A, MIR29C, MIR34A, MIR34B, MIR34C, MIR363, MIR517C, MIR520G, MIR802, MIR92B, MIRLET7A1, MIRLET7B, MIRLET7C, MKI67, MLH1, MMP1, MMP14, MMP2, MMP7, MMP9, MOB2,
MPL, MPO, MPV17, MPZL1, MSH2, MSI1, MSMB, MSN, MST1R, MT-CO2, MT1E, MT2A, MTA1, MTA3, MTDH, MTHFR, MTOR, MTUS1, MUC1, MUC4, MUC5AC, MUC5B, MUTYH, MXD4, MYC,
MYO10, MYOC, NAA10, NAGLU, NAT1, NDEL1, NDRG1, NDRG3, NDRG4, NEAT1, NEDD4, NEK2, NELFE, NEO1, NES, NFATC2, NFKB1, NGF, NID1, NID2, NLRP3, NME1, NOD2, NOG, NOP53,
NOS1, NOS2, NOS3, NOTCH1, NPM1, NPPB, NPS, NPSR1, NQO2, NR0B1, NR0B2, NR1D1, NR1H3, NR1I3, NR2C2, NR3C1, NR4A1, NRAS, NRG1, NRG2, NRP1, NRP2, NRXN1, NRXN3, NT5E,
NTRK1, NTRK2, NTSR1, NUCLEOLIN, NUDT9, NUMB, OFD1, OGFR, OLFM4, OLR1, OPRM1, OSM, OSMR, OXT, OXTR, PA2G4, PANX1, PANX3, PAPPA, PARP2, PAWR, PAX6, PCMT1, PCNA, PCSK9,
PDC, PDCD4, PDE4A, PDE4B, PDGFB, PDGFD, PDGFRA, PDGFRB, PDIA2, PDIA3, PDLIM5, PDLIM7, PDPN, PEBP1, PEPD, PEX19, PEX5, PFN1, PGC, PGF, PI3, PIAS1, PIGA, PIGF, PIK3CA,
PIK3R1, PILRA, PIM1, PIN1, PITX2, PKM, PLA2G2A, PLA2G3, PLA2G4A, PLAU, PLAUR, PLEC, PLXNB1, PMEPA1, PML, POLDIP3, PON1, PON2, PON3, POSTN, POU5F1, PPARA, PPARG, PPM1D, PPP1R1B,
PPP2CA, PPP2R2A, PPP2R2D, PRDX1, PRKAA1, PRKAB1, PRKAB2, PRKAG1, PRKAR1A, PRKAR2B, PRKCD, PRKCQ, PRKD1, PRKN, PRL, PRND, PRNP, PROC, PROM2, PROS1, PROX1, PRSS3, PRTN3, PSAP, PSMB8,
PTCH1, PTEN, PTGDR, PTGDR2, PTGER4, PTGIR, PTGS2, PTH, PTH1R, PTHLH, PTK2, PTN, PTP4A1, PTP4A2, PTP4A3, PTPA, PTPN1, PTPRC, PTPRJ, PTPRZ1, PTRH2, PTX3, PVR, PYGB, QKI,
RAB1A, RAC1, RAD23B, RANBP9, RAP1A, RAPGEF3, RARA, RARB, RARG, RARRES2, RASSF1, RASSF6, RB1, RBAK, RBBP8, RBP4, RCAN1, RCBTB1, RCOR1, RECQL, REG1A, REG1B, RELA, REN, RET,
RETN, RGS2, RIGI, RIPK1, RNASE3, ROBO1, ROR1, RORA, RPL39L, RPS25, RPS6KA1, RPS6KA4, RPS6KA5, RPS6KB1, RPSA, RTEL1, RTN1, RUNX1, RUNX2, RXRA, S100A4, S100A6, S100A7, S100A8, S100A9,
S100B, SAE1, SAG, SCGB1A1, SCN1A, SCOC, SDC1, SDHD, SELE, SELENOM, SELP, SEMA4D, SEMG1, SERBP1, SERPINA5, SERPINB4, SERPINB5, SERPINC1, SFMBT1, SFN, SFRP1, SFRP2, SFRP4, SGK1, SGSH,
SH3GLB2, SHC1, SIAH1, SIRPA, SIRT3, SIRT4, SKP2, SLC11A2, SLC2A1, SLC2A3, SLC51A, SLC51B, SLC6A3, SLC6A4, SLCO5A1, SLIT2, SLPI, SLURP1, SMYD2, SNCA, SNCG, SOCS1, SOCS3, SOCS6, SOD1,
SORT1, SOST, SOX11, SOX2, SP1, SP100, SPARC, SPAST, SPATS2L, SPHK1, SPP1, SPRY2, SPX, SRCAP, SRD5A2, SREBF1, SRGN, SRPX2, SRSF2, SS18, SSX1, SSX2, ST14, ST8SIA1, STAB1,
STAR, STAT3, STAT5A, STAT5B, STAT6, STC1, STEAP1, STIM1, STIM2, STK11, STK38, STK4, STOML2, STRA13, STRAP, SUDS3, SUMF1, SUMO1, SUMO2, SYK, SYP, TACC1, TAGLN, TARDBP, TCF4,
TCF7, TCF7L2, TCIM, TCL1A, TCP10L, TDG, TEK, TERC, TERT, TF, TFAM, TFF1, TFRC, TGFA, TGFB1, TGFB2, TGFB3, TGFBR1, TGFBR2, TGFBR3, TGM2, TGM4, THBS1, THRA, THRB,
TIAM1, TIMP1, TIMP2, TIMP3, TJP1, TLE1, TLR2, TLR3, TLR4, TLR5, TLR7, TLR9, TMEM70, TMPRSS2, TMPRSS4, TMTC3, TNC, TNF, TNFRSF10B, TNFRSF11B, TNFRSF1B, TNFRSF8, TNFSF10, TNFSF11, TNFSF13B,
TNNI1, TNNT3, TOP1, TP53, TP53I11, TP63, TP73, TRAF1, TRAF2, TRAF6, TRAT1, TREM1, TRGV9, TRIB3, TRIM28, TRPC3, TRPM6, TRPM7, TRPV5, TSC1, TSC2, TSG101, TSHR, TSLP, TSPAN1,
TSPO, TTR, TXN, TXNIP, TXNL1, TXNRD1, TYK2, TYMS, UBD, UBE2D1, UBE2I, UBE2L3, UCP2, UGDH, UGT2B15, UNG, USP11, UST, UTS2, UXT, VCAM1, VCP, VDR, VEGFA, VEGFC,
VHL, VIM, VLDLR, VSTM2L, VWF, WARS1, WNT3A, WNT7A, WSB2, WT1, WWC1, WWOX, WWTR1, YAP1, YY1, YY1AP1, ZAP70, ZBTB16, ZBTB33, ZBTB7A, ZFHX3, ZKSCAN1
